PKACB (protein kinase cAMP-activated catalytic subunit beta)
Homo sapiens, KEA3, The Kinase Library library

Content: substrates predicted from peptide-array kinase motifs

Predicted substrates (784):
ABLIM1, ABLIM3, ACIN1, ACTL8, ADGRG1, ADGRG7, ADRB1, AEBP2, AFAP1, AGAP2, AKAP12, AKAP13, AKAP17A, AKAP9, AKNA, ALKBH5, ALPK3, ALS2, ALYREF, AMIGO1, ANK1, ANKRD33B, ANKRD34A, ANKRD34B, ANKRD35,
ANKS1A, ANO6, APTX, AQP2, AREL1, ARHGAP11A, ARHGAP20, ARHGAP21, ARHGAP39, ARHGAP9, ARHGEF11, ARHGEF12, ARHGEF17, ARHGEF2, ARHGEF26, ARHGEF5, ARID1B, ARID3A, ARID4A, ARID4B, ARID5A, ARL6IP4, ARL6IP6, ARPC2, ASH1L,
ASPM, ATF7, ATF7-NPFF, ATF7IP, ATL2, ATOSB, ATP1A1, ATP2B1, ATR, ATRIP, ATRX, ATXN1, BAG6, BAHD1, BBX, BCR, BEGAIN, BICDL2, BIVM, BMAL1, BMI1, BOD1L1, BORCS6, BRCA1, BRD1,
BRWD1, BRWD3, BTK, BUD13, CAAP1, CABLES1, CACNA1C, CACNA1H, CALD1, CAMK2A, CAMK2B, CAMSAP1, CAMSAP2, CAPN1, CAPN2, CARD11, CASC3, CASKIN2, CBARP, CCDC120, CCDC80, CCDC86, CCDC88B, CCDC88C, CCDC9,
CCNYL1, CCS, CD163L1, CDC25A, CDC25B, CDC42BPA, CDC42EP4, CDCA2, CDCA7, CDCA8, CDK11B, CDK12, CDK13, CDK14, CDK17, CDK9, CDKN1A, CDKN1C, CDR2L, CENPA, CEP128, CEP170, CEP170B, CFTR, CGNL1,
CHD1, CHD2, CHD4, CHD8, CHERP, CHKB, CHORDC1, CIC, CLASP1, CLEC14A, CLEC16A, CLIC6, CLK3, CLK4, CMYA5, CNOT12, CNOT3, COL16A1, COMMD3-BMI1, CP, CPSF1, CRACD, CRACDL, CRACR2B, CREBZF,
CRY1, CRYBG1, CRYBG3, CSF2RB, CTDSPL2, CTNNB1, CTR9, CUX1, CWC22, DAAM2, DAPK3, DDA1, DDX23, DDX54, DEF6, DENND1A, DENND4A, DENND5B, DEPDC5, DGAT1, DGKZ, DGUOK, DHX57, DLC1, DMAP1,
DMXL1, DMXL2, DNAJB14, DOCK1, DOCK6, DOT1L, DR1, DRD4, DSN1, DSP, DST, DUSP7, DUSP9, DVL2, EBAG9, ECT2, EFS, EHBP1L1, EI24, EIF4G1, EIF5B, EML3, EMSY, EOMES, EP400,
EPB41L4A, EPS8, EPS8L2, EPS8L3, ERCC6, ESR1, ESR2, EVI5, EYA1, FAM131B, FAM135A, FAM47A, FBH1, FBXO41, FBXO42, FHIP1B, FHOD1, FHOD3, FKBP15, FLII, FNBP1L, FOS, FOSL2, FOXP2, FRAT1,
FRMD4B, FRY, FRYL, FTSJ3, GABRB3, GARRE1, GAS2L1, GAS7, GATA3, GLI1, GLI2, GLI3, GLUL, GNA12, GOLGA3, GOLGA5, GP1BA, GPATCH2, GPATCH8, GPBP1, GPBP1L1, GPR15, GPR161, GPR174, GPSM2,
GRIN1, GRIP1, GRIP2, GRK7, GRN, GRWD1, GTF2F1, GTF3C1, GTSE1, H1-3, H1-4, H2BC3, HAUS6, HBP1, HDAC6, HECTD1, HERC1, HEXD, HEXIM1, HID1, HIVEP1, HLCS, HMGXB4, HNRNPU, HOXB4,
HPS5, HSD17B11, HSPG2, HUWE1, IBTK, IER2, IER3, IFI16, IL1A, IL1RAP, ILDR1, IMMT, INAVA, INCENP, INF2, ING5, INTS1, INTS3, IRAG1, IRF2BP1, IRF2BP2, IRF2BPL, IRS1, IRS2, ITCH,
ITGB1BP1, JADE2, JMY, KANK1, KAT5, KAT6A, KATNA1, KATNIP, KCNH2, KCNJ13, KCNJ16, KCNK9, KCNN2, KCNQ1, KCTD15, KCTD8, KDM1A, KDM2B, KDM3B, KIAA1671, KIF13B, KIF14, KIF1C, KIF20B, KIF23,
KIF27, KIF2A, KIF2C, KIF3A, KIF7, KLC2, KLC4, KMT2A, KMT2B, KMT2C, KMT2D, KRAS, KRCC1, KSR2, LARP1, LARP4B, LARP7, LASP1, LATS2, LDB1, LEMD2, LHX2, LIMCH1, LIN9, LIPE,
LMO7, LPP, LRP4, LRRFIP1, LRRFIP2, LTF, LURAP1, LYAR, LYL1, LYST, MACF1, MAGED2, MAP2, MAP3K11, MAP3K2, MAP3K7, MAP7D1, MAPKAP1, MARK1, MARK4, MAST2, MAST4, MATR3, MCM3, MCOLN1,
MCOLN2, MCTP2, MED14, MEN1, MEPCE, METAP2, MEX3C, MEX3D, MICAL1, MICAL3, MIDEAS, MIIP, MKI67, MLLT3, MLPH, MLXIPL, MORC3, MPHOSPH8, MPIG6B, MSANTD4, MTF2, MTMR14, MUC16, MVD, MYBBP1A,
MYBPC3, MYH15, MYO1D, MYO1E, MYO1F, MYO7B, MYO9A, MYO9B, NAA38, NAV2, NAV3, NCAPH, NCBP1, NCF1, NCOA6, NCOR1, NCOR2, NDE1, NDUFA7, NEK4, NELFA, NEO1, NES, NFATC1, NFATC2,
NFATC4, NGEF, NISCH, NKD2, NLGN2, NOL8, NOLC1, NOP2, NOP56, NOS3, NOXA1, NRDC, NSD2, NUCKS1, NUFIP2, NUMA1, OBSCN, ORAI1, OSBPL11, OSBPL5, OTOP3, OXR1, P2RY2, P3H3, PABIR1,
PABIR2, PAK3, PAK4, PALB2, PANK2, PAPOLG, PARP10, PBRM1, PCF11, PCLO, PCM1, PCNT, PCNX1, PDE1C, PDE3A, PDE3B, PDE4DIP, PDE7B, PDLIM5, PELI1, PFKFB2, PHC2, PHC3, PHETA1, PHF14,
PHF2, PHF20, PHF3, PHF8, PHLDB1, PHLPP2, PHRF1, PIANP, PIMREG, PIN1, PIP5K1C, PITPNC1, PITPNM1, PKD1, PKD2, PKP3, PLCB2, PLCB3, PLCG2, PLEC, PLEKHA3, PLEKHA5, PLEKHA6, PLEKHG2, PLEKHM2,
PLIN1, PLIN5, PLPP7, PLXDC2, PLXNB1, PNN, POLR1F, POLR3C, POU2F1, POU2F3, POU5F1, PPFIA3, PPFIBP1, PPIP5K2, PPM1H, PPP1R10, PPP1R11, PPP1R12A, PPP1R12B, PPP1R12C, PPP1R13L, PPP1R18, PPP1R3A, PPP1R8, PPP2R5C,
PPP2R5D, PRDM2, PREX1, PRICKLE2, PRICKLE3, PRKAB1, PRKD1, PRKD2, PRKD3, PRP4K, PRPF38B, PRPF40A, PRR36, PRRC2B, PRRC2C, PRRT3, PXN, PYGO2, RAB11FIP5, RABEP1, RALA, RALGAPA1, RAP1B, RAPGEF1, RAPGEF6,
RARA, RARG, RASAL2, RASAL3, RASD2, RASGRF1, RASGRF2, RASGRP2, RASSF1, RASSF4, RBM15, RBM15B, RBM17, RBM34, RBM5, RBM8A, RBSN, RECQL4, REM1, REM2, RET, RFFL, RFX5, RGCC, RGL2,
RGS18, RHBDF2, RIF1, RIPK1, RND3, RNF111, RNF157, RNF169, RNF19A, RNF208, RNF217, RNF31, RPL34, RPS6, RPS6KA4, RPTOR, RRAD, RREB1, RSBN1, RSF1, RTKN, RTN4, SACK1E, SACK1G, SACK1H,
SALL3, SAMSN1, SAP30, SAP30L, SAPCD2, SASH1, SASH3, SBNO1, SBSPON, SCAF1, SCAF11, SCN5A, SCN7A, SECISBP2L, SENP2, SENP6, SENP7, SEPTIN1, SETD1A, SETD2, SETD5, SETMAR, SETX, SF1, SF3B1,
SGO2, SGPP1, SH2D3A, SH2D5, SH3PXD2A, SIK2, SIPA1L3, SLA2, SLC18B1, SLC4A4, SLC66A2, SLC8B1, SLC9A3, SLF2, SMARCA4, SMARCAD1, SMARCB1, SMARCC1, SMARCC2, SMCHD1, SNIP1, SNRK, SNX11, SORBS2, SOX5,
SOX6, SOX9, SP100, SPECC1L, SPEN, SPIN1, SPIRE1, SPN, SRBD1, SRC, SRCAP, SRGAP3, SRRM1, SRRM2, SRSF10, SRSF11, SRSF12, SRSF2, STAR, STK11, STK11IP, STK24, STK32C, STMN1, STMN2,
SUN2, SUPT16H, SUPT6H, SYNE1, SYNPO2, SYTL1, TACC2, TAF15, TASOR, TBC1D30, TBC1D5, TBX21, TCF20, TCOF1, TENT2, TEP1, TESK2, TGFB1I1, THEMIS2, THOC5, TIAM2, TIGIT, TKFC, TMEM100, TMEM169,
TMEM237, TMEM40, TMEM94, TNNI3, TNS1, TOP2A, TOP2B, TOPBP1, TOR4A, TP53BP1, TP53RK, TPGS1, TPSAB1, TPSB2, TRA2A, TRA2B, TRIM17, TRIM29, TRPC6, TRPS1, TSC22D2, TSPYL2, TTC14, TTC39B, TTF1,
TTN, TWIST1, UBA1, UBE2J1, UBE2O, UBR5, UHRF1, UPF3A, URB1, URI1, USP13, USP34, USP40, USP6NL, UTP18, UVRAG, VANGL1, VPS13C, VTN, WDR13, WDR26, WDR4, WDR43, WDR62, WDR81,
WNK1, WNK4, WRNIP1, WWC3, XRN2, ZC3H11A, ZC3H11B, ZC3H12A, ZC3H12C, ZC3H13, ZC3H14, ZC3HAV1, ZCCHC17, ZFC3H1, ZFP36, ZFP36L1, ZFP91, ZFR, ZFYVE19, ZMYM3, ZMYM4, ZNF106, ZNF212, ZNF318, ZNF337,
ZNF394, ZNF518A, ZNF561, ZNF562, ZNF609, ZNF687, ZNF800, ZNF839, ZSWIM8
